Organism: Drosophila melanogaster
Source: FlyEnrichr library GO Biological Process 2018
Set type: genes annotated to a Gene Ontology biological process

Genes (31):
CIA30, ND-13A, ND-13B, ND-15, ND-19, ND-20, ND-20L, ND-23, ND-24, ND-24L, ND-39, ND-42, ND-49, ND-49L, ND-51, ND-51L1, ND-51L2, ND-ACP, ND-ASHI, ND-B12, ND-B14, ND-B15, ND-B16, ND-B17, ND-B18,
ND-B22, ND-B8, ND-MLRQ, ND-MNLL, ND-PDSW, ND-SGDH

Gene list: mitochondrial electron transport, NADH to ubiquinone (GO:0006120)
